Gene list: Chaperonin TCP-1, conserved site
Species: Homo sapiens
Database: Harmonizome dataset InterPro Predicted Protein Domain Annotations
Link: https://www.ebi.ac.uk/interpro/entry/IPR002194
Set type: protein domain
Association: protein-protein domain associations by sequence similarity to domain signatures
Measurement: association by computational motif search

Genes (9):
- CCT2 (chaperonin containing TCP1 subunit 2)
- CCT3 (chaperonin containing TCP1 subunit 3)
- CCT4 (chaperonin containing TCP1 subunit 4)
- CCT5 (chaperonin containing TCP1 subunit 5)
- CCT6A (chaperonin containing TCP1 subunit 6A)
- CCT6B (chaperonin containing TCP1 subunit 6B)
- CCT7 (chaperonin containing TCP1 subunit 7)
- CCT8 (chaperonin containing TCP1 subunit 8)
- TCP1 (t-complex 1)
